Compound: alprostadil
Species: Homo sapiens
Database: DSigDB
Evidence: approved drug, PubChem bioassay activity

Targets (11):
- CYP1A2 (cytochrome P450 family 1 subfamily A member 2)
- PTGIR (prostaglandin I2 receptor): Ki 0.15 uM; IC50 1.4 uM
- MRGPRX1 (MAS related GPR family member X1)
- PTGER2 (prostaglandin E receptor 2)
- AR (androgen receptor): AR Potency (uM) 0.0244718 uM
- RGS4 (regulator of G protein signaling 4)
- CYP2D6 (cytochrome P450 family 2 subfamily D member 6 (gene/pseudogene))
- CYP2C19 (cytochrome P450 family 2 subfamily C member 19)
- CYP2C9 (cytochrome P450 family 2 subfamily C member 9)
- CYP3A4 (cytochrome P450 family 3 subfamily A member 4)
- PTGER1 (prostaglandin E receptor 1)
